# complement component C1 complex

Organism: Macaca mulatta
Source: Gene Ontology annotations
Aspect: cellular component
Evidence codes: IBA biological aspect of ancestor; IEA electronic annotation

A protein complex composed of six subunits of C1q, each formed of the three homologous polypeptide chains C1QA, C1QB, and C1QB, and tetramer of two C1QR and two C1QS polypeptide chains.

Genes annotated directly (3):
- C1QB (complement C1q B chain): part of, IBA
- C1QC (complement C1q C chain): part of, IBA; IEA
- C1S (complement C1s): part of, IEA

Identifier: GO:0005602
Parent terms: is a extracellular protein-containing complex
